Organism: Homo sapiens
Source: miEAA, NPInter mature

microRNAs (108):
- hsa-miR-103a-2-5p
- hsa-miR-106a-3p
- hsa-miR-106b-3p
- hsa-miR-1197
- hsa-miR-129-5p
- hsa-miR-130a-3p
- hsa-miR-130b-3p
- hsa-miR-138-2-3p
- hsa-miR-139-3p
- hsa-miR-140-3p
- hsa-miR-142-3p
- hsa-miR-144-3p
- hsa-miR-149-3p
- hsa-miR-155-3p
- hsa-miR-16-1-3p
- hsa-miR-185-3p
- hsa-miR-186-3p
- hsa-miR-190a-5p
- hsa-miR-190b-5p
- hsa-miR-195-3p
- hsa-miR-199a-5p
- hsa-miR-199b-5p
- hsa-miR-19b-1-5p
- hsa-miR-200b-5p
- hsa-miR-200c-3p
- hsa-miR-202-3p
- hsa-miR-205-5p
- hsa-miR-20b-3p
- hsa-miR-216a-3p
- hsa-miR-218-1-3p
- hsa-miR-219a-5p
- hsa-miR-223-3p
- hsa-miR-23a-3p
- hsa-miR-23b-3p
- hsa-miR-25-3p
- hsa-miR-27b-3p
- hsa-miR-29a-5p
- hsa-miR-29b-2-5p
- hsa-miR-301a-3p
- hsa-miR-301b-3p
- hsa-miR-302a-3p
- hsa-miR-302b-3p
- hsa-miR-302d-3p
- hsa-miR-302e
- hsa-miR-3064-3p
- hsa-miR-30b-3p
- hsa-miR-30d-3p
- hsa-miR-30e-3p
- hsa-miR-31-5p
- hsa-miR-3129-5p
- hsa-miR-3167
- hsa-miR-320b
- hsa-miR-330-3p
- hsa-miR-338-3p
- hsa-miR-33a-3p
- hsa-miR-33b-3p
- hsa-miR-3529-5p
- hsa-miR-362-5p
- hsa-miR-363-5p
- hsa-miR-365a-3p
- hsa-miR-365b-3p
- hsa-miR-3666
- hsa-miR-367-3p
- hsa-miR-3681-3p
- hsa-miR-369-3p
- hsa-miR-370-3p
- hsa-miR-372-3p
- hsa-miR-373-3p
- hsa-miR-379-3p
- hsa-miR-382-5p
- hsa-miR-409-5p
- hsa-miR-423-5p
- hsa-miR-4262
- hsa-miR-429
- hsa-miR-4295
- hsa-miR-454-3p
- hsa-miR-4644
- hsa-miR-4782-5p
- hsa-miR-485-3p
- hsa-miR-487b-3p
- hsa-miR-489-3p
- hsa-miR-490-3p
- hsa-miR-493-5p
- hsa-miR-495-3p
- hsa-miR-499a-3p
- hsa-miR-501-3p
- hsa-miR-502-5p
- hsa-miR-519d-3p
- hsa-miR-520a-5p
- hsa-miR-520b-3p
- hsa-miR-520c-3p
- hsa-miR-520d-5p
- hsa-miR-520e-3p
- hsa-miR-520f-3p
- hsa-miR-526b-3p
- hsa-miR-539-3p
- hsa-miR-5590-3p
- hsa-miR-5688
- hsa-miR-582-3p
- hsa-miR-6504-3p
- hsa-miR-670-5p
- hsa-miR-6835-3p
- hsa-miR-6893-3p
- hsa-miR-7-2-3p
- hsa-miR-892c-3p
- hsa-miR-92a-1-5p
- hsa-miR-92b-3p
- hsa-miR-93-3p

microRNA set: NONHSAG001663
